Organism: Mus musculus
Source: TFLink, small- and large-scale evidence (part 2 of 5)

Targets, continued:
Ctdspl, Ctdspl2, Ctf1, Cth, Cthrc1, Ctif, Ctla2a, Ctla2b, Ctla4, Ctnna1, Ctnna3, Ctnnal1, Ctnnb1, Ctnnbip1, Ctnnbl1, Ctnnd1, Ctns, Ctps1, Ctps2, Ctr9, Ctrb1, Ctrl, Ctsa, Ctsb, Ctsc,
Ctsd, Ctse, Ctsf, Ctsh, Ctsj, Ctsl, Ctsll3, Ctsm, Ctso, Ctss, Ctsw, Ctsz, Cttn, Cttnbp2, Cttnbp2nl, Ctu1, Ctu2, Ctxn1, Ctxn2, Ctxnd1, Cubn, Cuedc1, Cuedc2, Cul1, Cul2,
Cul3, Cul4a, Cul4b, Cul5, Cul7, Cul9, Cuta, Cutal, Cutc, Cux1, Cux2, Cwc15, Cwc22, Cwc25, Cwc27, Cwf19l1, Cwf19l2, Cx3cl1, Cx3cr1, Cxadr, Cxcl1, Cxcl10, Cxcl11, Cxcl12, Cxcl16,
Cxcl17, Cxcl3, Cxcl5, Cxcr3, Cxcr4, Cxcr5, Cxcr6, Cxxc1, Cxxc4, Cxxc5, Cyb561, Cyb561a3, Cyb561d1, Cyb561d2, Cyb5a, Cyb5b, Cyb5d1, Cyb5d2, Cyb5r1, Cyb5r2, Cyb5r3, Cyb5r4, Cyb5rl, Cyba, Cybc1,
Cyc1, Cycs, Cyfip1, Cyfip2, Cyhr1, Cyld, Cyp11b2, Cyp17a1, Cyp1a1, Cyp1a2, Cyp1b1, Cyp20a1, Cyp24a1, Cyp26a1, Cyp27a1, Cyp2a12, Cyp2a22, Cyp2a5, Cyp2c23, Cyp2c29, Cyp2c39, Cyp2c40, Cyp2c54, Cyp2c67, Cyp2c68,
Cyp2c70, Cyp2d10, Cyp2d11, Cyp2d22, Cyp2d26, Cyp2d34, Cyp2d40, Cyp2e1, Cyp2f2, Cyp2j5, Cyp2j6, Cyp2j9, Cyp2r1, Cyp2s1, Cyp2t4, Cyp2u1, Cyp2w1, Cyp39a1, Cyp3a13, Cyp3a25, Cyp3a57, Cyp3a59, Cyp46a1, Cyp4a14, Cyp4a32,
Cyp4b1, Cyp4f13, Cyp4f14, Cyp4f16, Cyp4f17, Cyp4f40, Cyp4v3, Cyp51, Cyp7a1, Cyp8b1, Cyren, Cyria, Cyrib, Cys1, Cysltr1, Cysltr2, Cysrt1, Cystm1, Cyth1, Cyth2, Cyth3, Cyth4, Cytip, Czib, D030025P21Rik,
D130043K22Rik, D130052B06Rik, D16Ertd472e, D17H6S53E, D2hgdh, D3Ertd751e, D430041D05Rik, D5Ertd579e, D630036H23Rik, D630039A03Rik, D630045J12Rik, D6Ertd527e, D7Ertd443e, D830030K20Rik, D830039M14Rik, D8Ertd738e, D930020B18Rik, D930048N14Rik, Daam1, Daam2, Dab2, Dab2ip, Dach2, Dact1, Dact2,
Dact3, Dad1, Dag1, Dagla, Daglb, Dalrd3, Dap, Dap3, Dapk1, Dapk2, Dapk3, Dapl1, Dapp1, Dars1, Dars2, Daxx, Dazap1, Dazap2, Dbf4, Dbi, Dbil5, Dbn1, Dbndd2, Dbnl, Dbp,
Dbr1, Dbt, Dcaf1, Dcaf10, Dcaf11, Dcaf12, Dcaf13, Dcaf15, Dcaf17, Dcaf4, Dcaf5, Dcaf6, Dcaf7, Dcaf8, Dcakd, Dcbld1, Dcbld2, Dcdc2a, Dcdc2b, Dchs1, Dck, Dclk1, Dclk2, Dclre1a, Dclre1b,
Dclre1c, Dcp1a, Dcp1b, Dcp2, Dcph1, Dcps, Dcst1, Dctd, Dctn1, Dctn2, Dctn3, Dctn4, Dctn5, Dctn6, Dctpp1, Dcun1d1, Dcun1d2, Dcun1d3, Dcun1d4, Dcun1d5, Dcx, Dcxr, Dda1, Ddah1, Ddah2,
Ddb1, Ddb2, Ddc, Ddhd1, Ddhd2, Ddi2, Ddias, Ddit3, Ddit4, Ddit4l, Ddn, Ddo, Ddost, Ddr1, Ddr2, Ddrgk1, Ddt, Ddx1, Ddx10, Ddx11, Ddx17, Ddx18, Ddx19a, Ddx19b, Ddx20,
Ddx21, Ddx23, Ddx24, Ddx25, Ddx27, Ddx28, Ddx31, Ddx39a, Ddx39b, Ddx3x, Ddx41, Ddx42, Ddx46, Ddx47, Ddx49, Ddx50, Ddx51, Ddx52, Ddx54, Ddx55, Ddx56, Ddx59, Ddx6, Ddx60, Deaf1,
Decr1, Decr2, Dedd, Dedd2, Def6, Def8, Defb1, Defb21, Defb28, Defb29, Defb30, Defb36, Defb39, Defb40, Defb41, Defb42, Defb8, Degs1, Dek, Dele1, Dennd10, Dennd11, Dennd1a, Dennd1b, Dennd1c,
Dennd2b, Dennd2c, Dennd2d, Dennd3, Dennd4a, Dennd4b, Dennd4c, Dennd5a, Dennd6a, Dennd6b, Denr, Depdc1a, Depdc1b, Depdc5, Depdc7, Depp1, Deptor, Dera, Derl1, Derl2, Derl3, Derpc, Des, Desi1, Desi2,
Det1, Deup1, Dexi, Dffa, Dffb, Dgat1, Dgat2, Dgcr2, Dgcr6, Dgcr8, Dgka, Dgkd, Dgke, Dgkg, Dgkh, Dgki, Dgkq, Dgkz, Dglucy, Dguok, Dhcr24, Dhcr7, Dhdds, Dhdh, Dhfr,
Dhh, Dhodh, Dhps, Dhrs1, Dhrs11, Dhrs13, Dhrs3, Dhrs4, Dhrs7, Dhrs7b, Dhrs9, Dhtkd1, Dhx15, Dhx16, Dhx29, Dhx30, Dhx32, Dhx33, Dhx34, Dhx35, Dhx36, Dhx37, Dhx38, Dhx40, Dhx57,
Dhx58, Dhx8, Dhx9, Diablo, Diaph1, Diaph2, Diaph3, Dicer1, Dido1, Dimt1, Dio1, Dio2, Dip2a, Dip2b, Dip2c, Dipk1a, Dipk1b, Dipk2a, Dipk2b, Diras2, Dis3, Dis3l, Dis3l2, Disc1, Disp1,
Disp2, Dixdc1, Dkc1, Dkkl1, Dlat, Dlc1, Dld, Dlec1, Dleu7, Dlg1, Dlg2, Dlg3, Dlg4, Dlg5, Dlgap3, Dlgap4, Dlgap5, Dlk2, Dll3, Dll4, Dlst, Dlx1, Dlx4, Dmac1, Dmac2,
Dmac2l, Dmap1, Dmd, Dmgdh, Dmkn, Dmp1, Dmpk, Dmrt2, Dmrtc2, Dmtf1, Dmwd, Dmxl1, Dmxl2, Dna2, Dnaaf1, Dnaaf10, Dnaaf11, Dnaaf19, Dnaaf3, Dnaaf4, Dnaaf5, Dnaaf6, Dnah1, Dnah11, Dnah17,
Dnah2, Dnah5, Dnah6, Dnah8, Dnah9, Dnai1, Dnai2, Dnai3, Dnai4, Dnai7, Dnaja1, Dnaja2, Dnaja3, Dnaja4, Dnajb1, Dnajb11, Dnajb12, Dnajb13, Dnajb14, Dnajb2, Dnajb3, Dnajb4, Dnajb5, Dnajb6, Dnajb9,
Dnajc1, Dnajc10, Dnajc11, Dnajc12, Dnajc13, Dnajc14, Dnajc15, Dnajc16, Dnajc17, Dnajc18, Dnajc19, Dnajc2, Dnajc21, Dnajc22, Dnajc24, Dnajc25, Dnajc27, Dnajc28, Dnajc3, Dnajc30, Dnajc4, Dnajc5, Dnajc5b, Dnajc6, Dnajc7,
Dnajc8, Dnajc9, Dnal1, Dnal4, Dnali1, Dnase1, Dnase1l1, Dnase1l2, Dnase1l3, Dnase2a, Dnase2b, Dnd1, Dner, Dnhd1, Dnlz, Dnm1, Dnm1l, Dnm2, Dnm3, Dnmt1, Dnmt3a, Dnmt3b, Dnpep, Dnph1, Dntt,
Dnttip1, Dnttip2, Doc2b, Dock1, Dock10, Dock11, Dock2, Dock3, Dock4, Dock5, Dock6, Dock7, Dock8, Dock9, Dohh, Dok1, Dok2, Dok4, Dok6, Dolk, Dolpp1, Donson, Dop1a, Dop1b, Dot1l,
Dpagt1, Dpcd, Dpep2, Dpf1, Dpf2, Dpf3, Dph1, Dph2, Dph3, Dph5, Dph6, Dph7, Dpm1, Dpm2, Dpm3, Dpp3, Dpp4, Dpp7, Dpp8, Dpp9, Dppa1, Dpy19l1, Dpy19l3, Dpy19l4, Dpy30,
Dpyd, Dpys, Dpysl2, Dpysl3, Dpysl5, Dqx1, Dr1, Dram1, Dram2, Drap1, Draxin, Drc1, Drc10, Drc12, Drc2, Drc3, Drc4, Drc8, Drd1, Drd2, Drd4, Drd5, Drg1, Drg2, Drosha,
Drp2, Dsc1, Dsc2, Dscc1, Dse, Dsel, Dsg2, Dsn1, Dsp, Dst, Dstn, Dstyk, Dtd1, Dtd2, Dtl, Dtna, Dtnb, Dtnbp1, Dtwd1, Dtwd2, Dtx1, Dtx2, Dtx3, Dtx3l, Dtx4,
Dtymk, Duox2, Duoxa1, Duoxa2, Dus1l, Dus2, Dus3l, Dus4l, Dusp1, Dusp10, Dusp11, Dusp12, Dusp13, Dusp14, Dusp16, Dusp18, Dusp19, Dusp2, Dusp22, Dusp23, Dusp26, Dusp28, Dusp3, Dusp4, Dusp5,
Dusp6, Dusp7, Dusp8, Dut, Dux, Duxf3, Dvl1, Dvl2, Dvl3, Dxo, Dym, Dync1h1, Dync1i2, Dync1li1, Dync1li2, Dync2h1, Dync2i1, Dync2li1, Dynll1, Dynll2, Dynlrb1, Dynlrb2, Dynlt1, Dynlt2b, Dynlt3,
Dynlt4, Dynlt5, Dyrk1a, Dyrk1b, Dyrk2, Dyrk3, Dysf, Dzank1, Dzip1, Dzip1l, Dzip3, E030018B13Rik, E030030I06Rik, E130114P18Rik, E130116L18Rik, E130208F15Rik, E2f1, E2f2, E2f3, E2f4, E2f5, E2f6, E2f7, E2f8, E330034G19Rik,
E4f1, Eaf1, Eaf2, Eapp, Ears2, Ebag9, Ebf1, Ebf2, Ebf3, Ebi3, Ebna1bp2, Ebp, Ebpl, Ecd, Ece1, Ece2, Ecel1, Ech1, Echdc1, Echdc2, Echdc3, Echs1, Eci1, Eci2, Eci3,
Ecm1, Ecpas, Ecscr, Ecsit, Ect2, Ect2l, Eda, Eda2r, Edar, Edaradd, Edc3, Edc4, Edem1, Edem2, Edem3, Edf1, Edil3, Edn1, Edn2, Ednra, Ednrb, Edrf1, Eea1, Eed, Eef1a1,
Eef1akmt1, Eef1akmt2, Eef1akmt3, Eef1akmt4, Eef1b2, Eef1d, Eef1g, Eef2, Eef2k, Eef2kmt, Eefsec, Eeig1, Eeig2, Eepd1, Efcab11, Efcab12, Efcab14, Efcab3, Efcab5, Efcab7, Efcab8, Efcab9, Efcc1, Efemp1, Efemp2,
Efhb, Efhc1, Efhd1, Efhd2, Efl1, Efna1, Efna3, Efna4, Efnb1, Efnb2, Efnb3, Efr3a, Efs, Eftud2, Egf, Egfem1, Egfl7, Egflam, Egfr, Egln1, Egln2, Egln3, Egr1, Egr2, Egr3,
Egr4, Ehbp1, Ehbp1l1, Ehd1, Ehd2, Ehd3, Ehd4, Ehf, Ehhadh, Ehmt1, Ehmt2, Ei24, Eid1, Eid2, Eid2b, Eif1, Eif1a, Eif1ad, Eif1ad7, Eif1ax, Eif1b, Eif2a, Eif2ak1, Eif2ak2, Eif2ak3,
Eif2ak4, Eif2b1, Eif2b2, Eif2b3, Eif2b4, Eif2b5, Eif2d, Eif2s1, Eif2s2, Eif2s3x, Eif3a, Eif3b, Eif3c, Eif3d, Eif3e, Eif3f, Eif3g, Eif3h, Eif3i, Eif3j1, Eif3j2, Eif3k, Eif3l, Eif3m, Eif4a1,
Eif4a2, Eif4a3, Eif4b, Eif4e, Eif4e1b, Eif4e2, Eif4e3, Eif4ebp1, Eif4ebp2, Eif4ebp3, Eif4enif1, Eif4g1, Eif4g2, Eif4g3, Eif4h, Eif5, Eif5a, Eif5a2, Eif5b, Eif6, Eipr1, Elac1, Elac2, Elapor1, Elapor2,
Elavl1, Elavl2, Elavl4, Elf1, Elf2, Elf3, Elf4, Elf5, Elfn1, Elk1, Elk3, Elk4, Ell, Ell2, Ell3, Elmo1, Elmo2, Elmo3, Elmod2, Elmod3, Eln, Eloa, Elob, Eloc, Elof1,
Elovl1, Elovl4, Elovl5, Elovl6, Elovl7, Elp1, Elp2, Elp3, Elp4, Elp5, Elp6, Emb, Emc1, Emc10, Emc2, Emc3, Emc4, Emc6, Emc7, Emc8, Emc9, Emcn, Emd, Eme1, Eme2,
Emg1, Emid1, Emilin1, Emilin2, Eml1, Eml2, Eml3, Eml4, Eml5, Eml6, Emp1, Emp2, Emp3, Emsy, Emx2, En1, Enc1, Endod1, Endog, Endou, Endov, Eng, Engase, Enho, Enkd1,
Enkur, Eno1, Eno2, Eno3, Eno4, Enoph1, Enox2, Enpep, Enpp1, Enpp2, Enpp3, Enpp4, Enpp5, Enpp6, Ensa, Enthd1, Entpd1, Entpd2, Entpd3, Entpd5, Entpd6, Entpd7, Entpd8, Entr1, Entrep1,
Entrep2, Entrep3, Eny2, Eogt, Eomes, Ep300, Ep400, Epas1, Epb41, Epb41l1, Epb41l2, Epb41l4a, Epb41l4b, Epb41l5, Epb42, Epc1, Epc2, Epcam, Epdr1, Epg5, Epgn, Epha1, Epha2, Epha3, Epha4,
Epha7, Epha8, Ephb1, Ephb2, Ephb3, Ephb4, Ephb6, Ephx1, Ephx3, Ephx4, Epm2a, Epm2aip1, Epn1, Epn2, Epn3, Epo, Epop, Epor, Eprs1, Eps15, Eps15l1, Eps8, Eps8l1, Eps8l2, Epsti1,
Epyc, Eral1, Erap1, Erbb2, Erbb3, Erbb4, Erbin, Erc1, Ercc1, Ercc2, Ercc3, Ercc4, Ercc5, Ercc6, Ercc6l, Ercc6l2, Ercc8, Erfe, Erg28, Ergic1, Ergic2, Ergic3, Erh, Eri1, Eri2,
Eri3, Erich1, Erich2, Erlec1, Erlin1, Erlin2, Erln, Ermap, Ermp1, Ern1, Ero1a, Ero1b, Erp27, Erp29, Erp44, Errfi1, Erv3, Esam, Esco1, Esco2, Esd, Esf1, Esm1, Esp16, Esp31,
Espl1, Espn, Espnl, Esr1, Esr2, Esrp1, Esrp2, Esrra, Esrrg, Ess2, Esyt1, Esyt2, Esyt3, Etaa1, Etf1, Etfa, Etfb, Etfbkmt, Etfdh, Etfrf1, Etl4, Etnk1, Etnk2, Etnppl, Ets1,
Ets2, Etv1, Etv2, Etv3, Etv4, Etv5, Etv6, Eva1a, Eva1b, Eva1c, Evc2, Evi2a, Evi2b, Evi5, Evi5l, Evl, Evpl, Ewsr1, Exd1, Exd2, Exo1, Exo5, Exoc1, Exoc2, Exoc3,
Exoc3l, Exoc3l4, Exoc4, Exoc5, Exoc6, Exoc6b, Exoc7, Exoc8, Exog, Exosc1, Exosc10, Exosc2, Exosc3, Exosc4, Exosc5, Exosc7, Exosc8, Exosc9, Exph5, Ext1, Ext2, Extl1, Extl2, Extl3, Eya1,
Eya2, Eya3, Ezh1, Ezh2, Ezr, F10, F11, F11r, F12, F2, F2r, F2rl1, F2rl2, F2rl3, F3, F5, F7, F8, F830045P16Rik, F8a, F9, F930015N05Rik, Fa2h, Faah, Faap100,
Faap20, Faap24, Fabp12, Fabp3, Fabp4, Fabp5, Fabp7, Fadd, Fads1, Fads2, Fads3, Fads6, Faf1, Faf2, Fah, Fahd1, Fahd2a, Faim, Faim2, Fam107a, Fam107b, Fam110a, Fam110b, Fam110c, Fam110d,
Fam111a, Fam114a1, Fam114a2, Fam117a, Fam117b, Fam120a, Fam120b, Fam120c, Fam124a, Fam124b, Fam131a, Fam131b, Fam131c, Fam133b, Fam135a, Fam13a, Fam13b, Fam149a, Fam149b, Fam151b, Fam161a, Fam161b, Fam162a, Fam167a, Fam167b,
Fam168a, Fam168b, Fam169a, Fam169b, Fam170a, Fam170b, Fam171a1, Fam171a2, Fam171b, Fam174a, Fam174c, Fam178b, Fam180a, Fam181b, Fam185a, Fam186a, Fam187b, Fam193a, Fam193b, Fam199x, Fam204a, Fam20a, Fam20b, Fam20c, Fam216a,
Fam219a, Fam219b, Fam220a, Fam221a, Fam221b, Fam222a, Fam222b, Fam227a, Fam227b, Fam228a, Fam228b, Fam229b, Fam234a, Fam234b, Fam240a, Fam241a, Fam241b, Fam32a, Fam3a, Fam3b, Fam3c, Fam3d, Fam43a, Fam47e, Fam50a,
Fam50b, Fam53a, Fam53b, Fam53c, Fam72a, Fam76a, Fam76b, Fam78a, Fam81a, Fam89a, Fam89b, Fam8a1, Fam90a1b, Fam91a1, Fam98a, Fam98b, Fam98c, Fan1, Fanca, Fancb, Fancc, Fancd2, Fance, Fancf, Fancg,
Fanci, Fancl, Fancm, Fank1, Fap, Far1, Farp1, Farp2, Fars2, Farsa, Farsb, Fas, Fasl, Fasn, Fastk, Fastkd1, Fastkd2, Fastkd3, Fastkd5, Fat1, Fat2, Fat4, Fate1, Fau, Faxc,
Fbf1, Fbh1, Fbl, Fblim1, Fbln1, Fbln2, Fbln5, Fbp1, Fbp2, Fbrsl1, Fbxl12, Fbxl13, Fbxl14, Fbxl15, Fbxl16, Fbxl17, Fbxl18, Fbxl19, Fbxl20, Fbxl21, Fbxl3, Fbxl4, Fbxl5, Fbxl6, Fbxl7,
Fbxl8, Fbxl9, Fbxo10, Fbxo11, Fbxo16, Fbxo17, Fbxo2, Fbxo21, Fbxo22, Fbxo24, Fbxo25, Fbxo27, Fbxo28, Fbxo3, Fbxo30, Fbxo31, Fbxo32, Fbxo33, Fbxo34, Fbxo36, Fbxo38, Fbxo4, Fbxo42, Fbxo43, Fbxo44,
Fbxo45, Fbxo46, Fbxo47, Fbxo48, Fbxo5, Fbxo6, Fbxo7, Fbxo8, Fbxo9, Fbxw10, Fbxw11, Fbxw17, Fbxw2, Fbxw4, Fbxw5, Fbxw7, Fbxw8, Fbxw9, Fcf1, Fcgbp, Fcgr1, Fcgr3, Fcgrt, Fcho1, Fcho2,
Fchsd1, Fchsd2, Fcmr, Fcna, Fcnb, Fcor, Fcrl1, Fcrlb, Fcsk, Fdft1, Fdps, Fdx1, Fdx2, Fdxacb1, Fdxr, Fech, Fem1a, Fem1b, Fem1c, Fen1, Fer, Fer1l4, Fer1l6, Fermt1, Fermt2,
Fermt3, Ferry3, Fes, Fetub, Fez2, Fezf1, Ffar2, Ffar4, Fga, Fgb, Fgd1, Fgd2, Fgd3, Fgd4, Fgd5, Fgd6, Fgf1, Fgf10, Fgf11, Fgf13, Fgf15, Fgf16, Fgf18, Fgf2, Fgf20,
Fgf23, Fgf9, Fgfbp1, Fgfbp3, Fgfr1, Fgfr1op2, Fgfr2, Fgfr3, Fgfr4, Fgfrl1, Fgg, Fggy, Fgl1, Fgl2, Fgr, Fh1, Fhad1, Fhdc1, Fhip1b, Fhip2a, Fhip2b, Fhit, Fhl1, Fhl2, Fhl3,
Fhl4, Fhl5, Fhod1, Fhod3, Fibin, Fibp, Ficd, Fig4, Fign, Fignl1, Fignl2, Filip1, Filip1l, Fimp1, Fip1l1, Fis1, Fitm2, Fiz1, Fjx1, Fkbp10, Fkbp11, Fkbp14, Fkbp15, Fkbp1a, Fkbp1b,
Fkbp2, Fkbp3, Fkbp4, Fkbp5, Fkbp7, Fkbp8, Fkbp9, Fkbpl, Fkrp, Fktn, Flad1, Flcn, Fli1, Flii, Flna, Flnb, Flnc, Flot1, Flot2, Flrt2, Flrt3, Flt1, Flt3l, Flt4, Flvcr1,
Flvcr2, Flywch1, Flywch2, Fmc1, Fmn1, Fmnl1, Fmnl2, Fmnl3, Fmo1, Fmo2, Fmo4, Fmo5, Fmo6, Fmr1, Fn1, Fn3k, Fn3krp, Fnbp1, Fnbp1l, Fnbp4, Fndc1, Fndc10, Fndc11, Fndc3a, Fndc3b,
Fndc3c1, Fndc7, Fnip1, Fnip2, Fnta, Fntb, Focad, Folh1, Folr1, Folr2, Fos, Fosb, Fosl1, Fosl2, Foxa1, Foxa2, Foxa3, Foxc1, Foxc2, Foxd1, Foxd2, Foxf1, Foxi1, Foxi3, Foxj1,
Foxj2, Foxj3, Foxk1, Foxk2, Foxl1, Foxl3, Foxm1, Foxn2, Foxn3, Foxn4, Foxo1, Foxo3, Foxo4, Foxo6, Foxp1, Foxp2, Foxp3, Foxp4, Foxq1, Foxred1, Foxred2, Foxs1, Fpgs, Fpgt, Fra10ac1,
Frat1, Frat2, Frem1, Frem3, Frg1, Frg2f1, Frk, Frmd4a, Frmd4b, Frmd5, Frmd6, Frmd7, Frmd8, Frrs1, Frs2, Frs3, Fry, Fryl, Fsbp, Fscn1, Fscn2, Fscn3, Fsip1, Fsip2l, Fstl1,
Fstl3, Ftcd, Fth1, Ftl1, Fto, Ftsj1, Ftsj3, Fubp1, Fubp3, Fuca1, Fuca2, Fundc1, Fundc2, Fundc2b, Fuom, Furin, Fus, Fut1, Fut10, Fut2b, Fut4, Fut7, Fut8, Fuz, Fv1,
Fxn, Fxr1, Fxr2, Fxyd1, Fxyd2, Fxyd3, Fxyd4, Fxyd5, Fyb1, Fyb2, Fyco1, Fyn, Fyttd1, Fzd1, Fzd2, Fzd3, Fzd4, Fzd5, Fzd6, Fzd7, Fzd8, Fzd9, Fzr1, G0s2, G2e3,
G3bp1, G3bp2, G430095P16Rik, G6pc1, G6pc3, G6pdx, Gaa, Gab1, Gab2, Gab3, Gabarap, Gabarapl1, Gabarapl2, Gabbr1, Gabbr2, Gabpa, Gabpb1, Gabpb2, Gabra6, Gabrg2, Gabrg3, Gabrp, Gabrr2, Gad1, Gad2,
Gadd45a, Gadd45b, Gadd45g, Gadd45gip1, Gak, Gal3st1, Gal3st4, Galc, Gale, Galk1, Galk2, Galm, Galns, Galnt1, Galnt10, Galnt11, Galnt12, Galnt14, Galnt15, Galnt17, Galnt18, Galnt2, Galnt3, Galnt4, Galnt5,
Galnt6, Galnt7, Galnt9, Galntl5, Galr1, Galr3, Galt, Gamt, Gan, Ganab, Ganc, Gap43, Gapdh, Gapdhs, Gapvd1, Gar1, Garem1, Garem2, Garin1a, Garin1b, Garin2, Garin3, Garin4, Garin5a, Garnl3,
Garre1, Gars1, Gart, Gas1, Gas2, Gas2l1, Gas2l3, Gas7, Gask1a, Gask1b, Gata1, Gata2, Gata3, Gata3os, Gata3un, Gata4, Gata6, Gatad1, Gatad2a, Gatad2b, Gatb, Gatc, Gatd1, Gatd3a, Gatm,
Gba1, Gba2, Gbe1, Gbf1, Gbgt1, Gbp10, Gbp11, Gbp2, Gbp4, Gbp5, Gbp6, Gbp7, Gbp8, Gbp9, Gbx2, Gc, Gca, Gcat, Gcc1, Gcc2, Gcdh, Gcfc2, Gcgr, Gch1, Gchfr,
Gck, Gckr, Gclc, Gclm, Gcm1, Gcn1, Gcnt1, Gcnt2, Gcnt3, Gcnt4, Gcsh, Gda, Gdap1, Gdap2, Gde1, Gdf11, Gdf15, Gdf2, Gdf3, Gdf5, Gdf9, Gdi1, Gdi2, Gdpd1, Gdpd2,
Gdpd5, Gdpgp1, Gem, Gemin2, Gemin4, Gemin5, Gemin6, Gemin7, Gemin8, Gen1, Get1, Get3, Get4, Gfap, Gfer, Gfi1b, Gfm1, Gfm2, Gfod1, Gfod2, Gfpt1, Gfpt2, Gfra1, Gfra3, Gfus,
Gga1, Gga2, Gga3, Ggact, Ggct, Ggcx, Ggh, Ggn, Ggnbp1, Ggnbp2, Ggps1, Ggt1, Ggt5, Ggt6, Ggt7, Ggta1, Gh, Ghdc, Ghitm, Ghr, Ghrh, Ghrl, Gid4, Gid8, Gigyf2,
Gimap1, Gimap3, Gimap4, Gimap5, Gimap6, Gimap7, Gimap8, Gimap9, Gin1, Ginm1, Gins1, Gins2, Gins3, Gins4, Gipc1, Gipc2, Gipc3, Git1, Git2, Gja1, Gja4, Gjb1, Gjb2, Gjb3, Gjb4,
Gjb6, Gjc2, Gjd3, Gk, Gk5, Gkn1, Gkn3, Gla, Glb1, Glb1l, Glb1l2, Glb1l3, Glcci1, Glce, Gldc, Gle1, Glg1, Gli1, Gli2, Glipr1, Glipr1l1, Glipr2, Glis2, Glis3, Glmn,
Glmp, Glo1, Glod4, Glp2r, Glra1, Glrb, Glrp1, Glrx, Glrx2, Glrx3, Glrx5, Gls, Gls2, Glt28d2, Glt6d2, Glt8d1, Glt8d2, Gltp, Glud1, Glul, Glyat, Glyatl3, Glycam1, Glyr1, Gm10032,
Gm10160, Gm10190, Gm10217, Gm10271, Gm10277, Gm10300, Gm10306, Gm10309, Gm10382, Gm10384, Gm10392, Gm10428, Gm10447, Gm10549, Gm10642, Gm10643, Gm10644, Gm10684, Gm10699, Gm10715, Gm10717, Gm10718, Gm10719, Gm10720, Gm10722,
Gm10762, Gm10778, Gm10800, Gm10840, Gm10941, Gm10961, Gm10964, Gm10974, Gm11042, Gm11110, Gm11146, Gm11168, Gm11172, Gm11175, Gm11437, Gm11992, Gm12185, Gm12258, Gm13090, Gm13278, Gm13283, Gm14137, Gm14305, Gm14325, Gm14401,
Gm14403, Gm14410, Gm14548, Gm15217, Gm15446, Gm1553, Gm15557, Gm15737, Gm16181, Gm16253, Gm16440, Gm17324, Gm17349, Gm17409, Gm17490, Gm17535, Gm17571, Gm17720, Gm19426, Gm1968, Gm19684, Gm19965, Gm20390, Gm20403, Gm20422,
Gm20431, Gm20441, Gm20449, Gm20458, Gm20479, Gm20489, Gm20503, Gm20517, Gm20518, Gm20521, Gm20532, Gm20547, Gm20604, Gm20661, Gm20695, Gm20696, Gm20708, Gm20715, Gm20721, Gm21083, Gm21738, Gm21798, Gm21905, Gm21961, Gm21969,
Gm21972, Gm21974, Gm21981, Gm21983, Gm21985, Gm21992, Gm2237, Gm2244, Gm26566, Gm26596, Gm26620, Gm26920, Gm26938, Gm26965, Gm27021, Gm27029, Gm27235, Gm28036, Gm28041, Gm28042, Gm28043, Gm28044, Gm28047, Gm28051, Gm28053,
Gm28308, Gm28372, Gm28434, Gm28539, Gm28557, Gm28778, Gm2888, Gm2897, Gm29094, Gm29133, Gm29394, Gm29427, Gm29609, Gm2a, Gm3002, Gm3029, Gm3086, Gm3159, Gm3173, Gm3182, Gm3187, Gm3336, Gm3468, Gm3476, Gm3604,
Gm3625, Gm3636, Gm3696, Gm37240, Gm3739, Gm3752, Gm37988, Gm38303, Gm42674, Gm42688, Gm42791, Gm42878, Gm42906, Gm42957, Gm43302, Gm43552, Gm43720, Gm43738, Gm44503, Gm4553, Gm4841, Gm4861, Gm4922, Gm49342, Gm49486,
Gm4952, Gm49948, Gm5111, Gm5113, Gm5134, Gm5148, Gm527, Gm5431, Gm5444, Gm5447, Gm5464, Gm5468, Gm5475, Gm5617, Gm5627, Gm5916, Gm6034, Gm6658, Gm6899, Gm7008, Gm7073, Gm7876, Gm8113, Gm8206, Gm8237,
Gm8247, Gm826, Gm8279, Gm8297, Gm8356, Gm8369, Gm8439, Gm9, Gm973, Gm9747, Gm9758, Gm9776, Gm9903, Gm9925, Gm9936, Gm9945, Gm9949, Gm9955, Gm9958, Gm9961, Gm9978, Gmcl1, Gmds, Gmeb1, Gmeb2,
Gmfb, Gmfg, Gmip, Gmnc, Gmnn, Gmppa, Gmppb, Gmpr, Gmpr2, Gmps, Gna11, Gna12, Gna13, Gna14, Gna15, Gnai1, Gnai2, Gnai3, Gnao1, Gnaq, Gnas, Gnat1, Gnat2, Gnaz, Gnb1,
Gnb1l, Gnb2, Gnb4, Gne, Gng10, Gng11, Gng12, Gng2, Gng5, Gng7, Gng8, Gngt2, Gnl1, Gnl2, Gnl3, Gnl3l, Gnmt, Gnpat, Gnpda1, Gnpda2, Gnpnat1, Gnptab, Gnptg, Gns, Golga1,
Golga2, Golga3, Golga4, Golga5, Golga7, Golgb1, Golim4, Golm1, Golm2, Golph3, Golph3l, Golt1a, Golt1b, Gon4l, Gon7, Gopc, Gorab, Gorasp1, Gorasp2, Gosr1, Gosr2, Got1, Got1l1, Got2, Gp1ba,
Gp5, Gpa33, Gpaa1, Gpalpp1, Gpam, Gpank1, Gpat3, Gpat4, Gpatch1, Gpatch11, Gpatch2, Gpatch2l, Gpatch3, Gpatch4, Gpatch8, Gpbar1, Gpbp1, Gpbp1l1, Gpc1, Gpc2, Gpc4, Gpc5, Gpc6, Gpcpd1, Gpd1,
Gpd1l, Gpd2, Gper1, Gphb5, Gphn, Gphr, Gpi1, Gpihbp1, Gpkow, Gpld1, Gpn1, Gpn2, Gpn3, Gpnmb, Gpr101, Gpr107, Gpr108, Gpr132, Gpr137, Gpr137c, Gpr141b, Gpr146, Gpr15, Gpr152, Gpr153,
Gpr155, Gpr156, Gpr157, Gpr158, Gpr15lg, Gpr160, Gpr162, Gpr165, Gpr171, Gpr173, Gpr174, Gpr176, Gpr18, Gpr180, Gpr183, Gpr19, Gpr20, Gpr21, Gpr3, Gpr34, Gpr35, Gpr39, Gpr4, Gpr45, Gpr55,
Gpr63, Gpr68, Gpr83, Gpr84, Gpr85, Gprasp1, Gprasp2, Gprasp3, Gprc5a, Gprc5b, Gprc5c, Gprin3, Gps1, Gps2, Gpsm1, Gpsm2, Gpsm3, Gpt, Gpt2, Gpx1, Gpx3, Gpx4, Gpx6, Gpx8, Gramd1a,
Gramd1b, Gramd1c, Gramd2a, Gramd2b, Gramd4, Grap, Grap2, Grb10, Grb14, Grb2, Grb7, Grcc10, Greb1, Greb1l, Grem2, Grep1, Grhl1, Grhl2, Grhpr, Grid2ip, Grik4, Grik5, Grin1, Grin2d, Grin3b,
Grina, Gripap1, Grk2, Grk3, Grk4, Grk5, Grk6, Grm2, Grm5, Grm6, Grm7, Grm8, Grn, Grpel1, Grpel2, Grpr, Grsf1, Grtp1, Grwd1, Gsap, Gsc, Gsdma, Gsdmc, Gsdmc4, Gsdmd,
Gsdme, Gse1, Gsk3a, Gsk3b, Gskip, Gsn, Gspt1, Gsr, Gss, Gsta2, Gsta3, Gsta4, Gsta5, Gstcd, Gstk1, Gstm1, Gstm2, Gstm3, Gstm4, Gstm5, Gstm6, Gstm7, Gsto1, Gsto2, Gstp1,
Gstp3, Gstt1, Gstt2, Gstt3, Gstz1, Gtf2a1, Gtf2a1l, Gtf2a2, Gtf2b, Gtf2e1, Gtf2e2, Gtf2f1, Gtf2f2, Gtf2h1, Gtf2h2, Gtf2h3, Gtf2h4, Gtf2h5, Gtf2i, Gtf2ird1, Gtf2ird2, Gtf3a, Gtf3c1, Gtf3c2, Gtf3c3,
Gtf3c4, Gtf3c5, Gtf3c6, Gtpbp1, Gtpbp10, Gtpbp2, Gtpbp3, Gtpbp4, Gtpbp6, Gtpbp8, Gtse1, Gtsf2, Gucd1, Gucy1a2, Gucy1b1, Guf1, Guk1, Gulo, Gulp1, Gusb, Gxylt1, Gxylt2, Gyg1, Gypa, Gypc,
Gys1, Gys2, Gzf1, Gzma, Gzmb, Gzmd, H13, H1f1, H1f10, H1f2, H1f3, H1f4, H1f5, H1f7, H1f8, H2-Aa, H2-Ab1, H2-D1, H2-DMa, H2-DMb1, H2-DMb2, H2-Eb1, H2-Eb2, H2-K1, H2-M3,
H2-Ob, H2-Q2, H2-Q4, H2-Q6, H2-Q7, H2-T10, H2-T22, H2-T23, H2-T24, H2ac1, H2ac10, H2ac11, H2ac12, H2ac13, H2ac15, H2ac18, H2ac20, H2ac21, H2ac22, H2ac23, H2ac25, H2ac4, H2ac6, H2ac7, H2ac8,
H2aj, H2ax, H2az1, H2az2, H2bc12, H2bc14, H2bc18, H2bc21, H2bc22, H2bc27, H2bc3, H2bc4, H2bc7, H2bc9, H3-3a, H3c1, H3c2, H4c1, H60b, H6pd, Haao, Habp2, Habp4, Hacd1, Hacd2,
Hacd3, Hacd4, Hace1, Hacl1, Hacl2, Hadh, Hadha, Hadhb, Hagh, Haghl, Hal, Hamp, Hamp2, Hap1, Hapln1, Hapln2, Hapln3, Harbi1, Hars1, Hars2, Haspin, Hat1, Haus1, Haus2, Haus3,
Haus4, Haus5, Haus6, Haus7, Haus8, Havcr1, Havcr2, Hax1, Hbegf, Hbp1, Hbq1b, Hbs1l, Hc, Hcar1, Hcar2, Hccs, Hcfc1, Hcfc1r1, Hcfc2, Hck, Hcls1, Hcn1, Hcn3, Hcrtr1, Hcst,
Hdac1, Hdac10, Hdac11, Hdac4, Hdac5, Hdac6, Hdac7, Hdac8, Hdac9, Hdc, Hddc2, Hddc3, Hdgf, Hdgfl1, Hdgfl2, Hdgfl3, Hdhd2, Hdhd3, Hdhd5, Hdlbp, Heatr1, Heatr3, Heatr4, Heatr5a, Heatr5b,
Heatr6, Hebp1, Hebp2, Heca, Hectd1, Hectd2, Hectd3, Hectd4, Heg1, Helb, Hells, Helq, Helz, Helz2, Hemgn, Hemk1, Hemk2, Henmt1, Hepacam2, Hephl1, Herc1, Herc2, Herc3, Herc4, Herc6,
Herpud1, Herpud2, Hes1, Hes2, Hes6, Hexa, Hexb, Hexd, Hexim1, Hexim2, Hey2, Heyl, Hfe, Hfm1, Hgd, Hgf, Hgfac, Hgh1, Hgs, Hgsnat, Hhat, Hhatl, Hhex, Hhipl2, Hhla1,
Hibadh, Hibch, Hic1, Hic2, Hid1, Hif1a, Hif1an, Hif3a, Higd1a, Higd2a, Hikeshi, Hilpda, Hinfp, Hint1, Hint2, Hint3, Hip1, Hip1r, Hipk1, Hipk2, Hipk3, Hipk4, Hira, Hirip3, Hist1h2ap,
Hivep1, Hivep2, Hivep3, Hjurp, Hjv, Hk1, Hk2, Hkdc1, Hlcs, Hlf, Hltf, Hlx, Hmbox1, Hmbs, Hmces, Hmcn1, Hmcn2, Hmg20a, Hmg20b, Hmga1, Hmgb1, Hmgb2, Hmgb3, Hmgcl, Hmgcr,
Hmgcs1, Hmgcs2, Hmgn1, Hmgn2, Hmgn3, Hmgn5, Hmgxb3, Hmgxb4, Hmmr, Hmox1, Hmox2, Hmx2, Hnf1a, Hnf1b, Hnmt, Hnrnpa0, Hnrnpa1, Hnrnpa2b1, Hnrnpa3, Hnrnpab, Hnrnpc, Hnrnpd, Hnrnpdl, Hnrnpf, Hnrnph1,
Hnrnph2, Hnrnph3, Hnrnpk, Hnrnpl, Hnrnpll, Hnrnpm, Hnrnpr, Hnrnpu, Hnrnpul1, Hnrnpul2, Hoga1, Homer1, Homer2, Homer3, Homez, Hook1, Hook2, Hook3, Hopx, Hormad2, Hoxa1, Hoxa10, Hoxa3, Hoxa4, Hoxa7,
Hoxa9, Hoxb1, Hoxb2, Hoxb3, Hoxb5, Hoxb8, Hoxb9, Hoxc10, Hoxc5, Hoxc6, Hoxd12, Hoxd13, Hoxd3, Hoxd4, Hp, Hp1bp3, Hpcal1, Hpd, Hpdl, Hpf1, Hpgd, Hpgds, Hpn, Hprt1, Hps1,
Hps3, Hps4, Hps5, Hps6, Hpx, Hr, Hras, Hrc, Hrct1, Hrg, Hrh1, Hrh4, Hrob, Hs1bp3, Hs2st1, Hs3st1, Hs3st3a1, Hs3st3b1, Hs3st6, Hs6st1, Hsbp1, Hscb, Hsd11b1, Hsd11b2, Hsd17b10,
Hsd17b11, Hsd17b12, Hsd17b13, Hsd17b14, Hsd17b2, Hsd17b4, Hsd17b7, Hsd17b8, Hsd3b1, Hsd3b2, Hsd3b3, Hsd3b7, Hsdl1, Hsdl2, Hsf1, Hsf2, Hsf2bp, Hsf3, Hsf4, Hsh2d, Hsp90aa1, Hsp90ab1, Hsp90b1, Hspa13, Hspa14,
Hspa1a, Hspa1b, Hspa1l, Hspa2, Hspa4, Hspa4l, Hspa5, Hspa8, Hspa9, Hspb1, Hspb2, Hspb6, Hspb7, Hspb8, Hspb9, Hspbap1, Hspbp1, Hspd1, Hspe1, Hspg2, Hsph1, Htatip2, Htatsf1, Htr1b, Htr2c,
Htr3a, Htr4, Htra1, Htra2, Htra3, Hunk, Hus1, Hus1b, Huwe1, Hvcn1, Hyal1, Hyal2, Hyal3, Hyal6, Hycc1, Hycc2, Hyi, Hykk, Hyls1, Hyou1, Hypk, Iah1, Iars1, Iars2, Iba57,
Ibtk, Ica1, Ica1l, Icam1, Icam2, Icam5, Ice1, Ice2, Icmt, Icos, Icosl, Id1, Id2, Id3, Id4, Idh1, Idh2, Idh3a, Idh3b, Idh3g, Idi1, Idnk, Ido2, Ids, Idua,
Ier2, Ier3, Ier3ip1, Ier5, Ier5l, Iffo1, Iffo2, Ifi202b, Ifi203, Ifi204, Ifi206, Ifi207, Ifi209, Ifi211, Ifi213, Ifi214, Ifi27, Ifi27l2a, Ifi30, Ifi35, Ifi44, Ifi44l, Ifi47, Ifih1, Ifit1,
Ifit1bl1, Ifit1bl2, Ifit2, Ifit3b, Ifitm1, Ifitm10, Ifitm2, Ifitm3, Ifitm6, Ifitm7, Ifna13, Ifna15, Ifna4, Ifnar1, Ifnar2, Ifnb1, Ifne, Ifng, Ifngr1, Ifngr2, Ifnl2, Ifnlr1, Ifrd1, Ifrd2, Ift122,
Ift140, Ift172, Ift20, Ift22, Ift25, Ift27, Ift38, Ift43, Ift46, Ift52, Ift54, Ift56, Ift57, Ift70a1, Ift70a2, Ift70b, Ift74, Ift80, Ift81, Ift88, Iftap, Igbp1, Igf1, Igf2, Igf2bp1

Transcription factor: Stat5a (signal transducer and activator of transcription 5A)
